Organism: Mus musculus
Source: Rat Genome Database disease ontology annotations
Evidence codes: EXP inferred from experiment; IEP expression pattern; ISO sequence orthology

Genes annotated directly (142):
- Alpi (alkaline phosphatase, intestinal): ISO PMID:22783049
- Cxcl15 (C-X-C motif chemokine ligand 15): ISO from CTD PMID:12133438
- Mpo (myeloperoxidase): ISO from CTD PMID:20380826
- Ecm1 (extracellular matrix protein 1): ISO from CTD PMID:18438406
- Gck (glucokinase): ISO from ClinVar PMID:19884385
- Tnfsf15 (tumor necrosis factor (ligand) superfamily, member 15): ISO from CTD PMID:20228799
- Gna12 (guanine nucleotide binding protein, alpha 12): ISO from CTD PMID:21297633
- Pon3 (paraoxonase 3): ISO PMID:17664137
- Adcy7 (adenylate cyclase 7): ISO from CTD PMID:28067910
- Cxcr2 (C-X-C motif chemokine receptor 2): ISO from CTD PMID:21297633
- Ephb2 (Eph receptor B2): ameliorates, ISO PMID:33722292
- Igf2 (insulin-like growth factor 2): disease progression, ISO PMID:16088202
- Nod2 (nucleotide-binding oligomerization domain containing 2): ISO from CTD PMID:20452301
- Gpx2 (glutathione peroxidase 2): disease progression, ISO PMID:18479189
- F2 (coagulation factor II): ISO PMID:21593018
- Abcb4 (ATP-binding cassette, sub-family B member 4): ISO from ClinVar PMID:25741868
- Cd40 (CD40 antigen): ISO PMID:20133813
- Cyp24a1 (cytochrome P450, family 24, subfamily a, polypeptide 1): susceptibility, ISO PMID:28811712
- Cxcr3 (C-X-C motif chemokine receptor 3): ISO PMID:21087446
- Sell (selectin, lymphocyte): ISO PMID:19212205
- H2-Eb1 (histocompatibility 2, class II antigen E beta): ISO from CTD PMID:25559196
- Ghrl (ghrelin): ISO from CTD PMID:19617644
- Igf1r (insulin-like growth factor I receptor): ISO PMID:18938767
- Btnl2 (butyrophilin-like 2): susceptibility, ISO PMID:19659809
- Hnmt (histamine N-methyltransferase): ISO PMID:18340362
- Mmp1b (matrix metallopeptidase 1b (interstitial collagenase)): ISO PMID:18837084
- Il23r (interleukin 23 receptor): ISO from CTD PMID:17068223; ISO PMID:23093364
- Fasl (Fas ligand): treatment, ISO PMID:30122878
- Rela (Rela proto-oncogene, NFKB subunit): ISO from CTD PMID:15955209
- Il1rn (interleukin 1 receptor antagonist): ISO PMID:8119534
- Lamb1 (laminin B1): ISO from CTD PMID:19915572
- Ccny (cyclin Y): ISO from CTD PMID:18438405
- Cxcr4 (C-X-C motif chemokine receptor 4): ISO PMID:21087446
- Gpr65 (G-protein coupled receptor 65): ISO from CTD PMID:30616622
- Vcam1 (vascular cell adhesion molecule 1): ISO from CTD PMID:15553846
- H2-Ab1 (histocompatibility 2, class II antigen A, beta 1): ISO PMID:31038770
- Il17f (interleukin 17F): treatment, ISO PMID:32202709
- Gstm1 (glutathione S-transferase, mu 1): ISO PMID:26604430; ISO PMID:28626742 | susceptibility, ISO PMID:17565649
- Vipr1 (vasoactive intestinal peptide receptor 1): ISO PMID:17611633
- Ptgs2 (prostaglandin-endoperoxide synthase 2): ISO PMID:17429720
- Duox2 (dual oxidase 2): ISO PMID:19759286
- Icam1 (intercellular adhesion molecule 1): ISO from CTD PMID:15553846; ISO PMID:20584104
- Il10 (interleukin 10): ISO from CTD PMID:18836448; ISO PMID:26660358; ISO PMID:28120341
- Il33 (interleukin 33): ISO PMID:25112700 | severity, ISO PMID:21037074 | treatment, IEP PMID:28802904
- Cdkn1a (cyclin dependent kinase inhibitor 1A): disease progression, ISO PMID:15743319
- Abcb1a (ATP-binding cassette, sub-family B member 1A): susceptibility, ISO PMID:15505619
- Flna (filamin, alpha): ISO from ClinVar PMID:28492532
- Sphk1 (sphingosine kinase 1): ISO from CTD PMID:24055189
- Kdr (kinase insert domain protein receptor): ISO PMID:19013462
- Gstt1 (glutathione S-transferase, theta 1): ISO PMID:26604430 | susceptibility, ISO PMID:17565649
- Psmg1 (proteasome (prosome, macropain) assembly chaperone 1): ISO from CTD PMID:20228799
- Apoa4 (apolipoprotein A-IV): ISO from CTD PMID:35999755 | severity, ISO PMID:17206692
- Defa32 (defensin, alpha, 32): ISO from CTD PMID:20452301
- Defa21 (defensin, alpha, 21): ISO from CTD PMID:20452301
- Fus (fused in sarcoma): ISO from ClinVar PMID:19251627
- Col6a3 (collagen, type VI, alpha 3): ISO PMID:32245981
- Adipoq (adiponectin, C1Q and collagen domain containing): ISO PMID:16432373
- Poc1a (POC1 centriolar protein A): ISO from ClinVar PMID:25741868
- Hp (haptoglobin): ISO from CTD PMID:35999755
- Mmp1a (matrix metallopeptidase 1a (interstitial collagenase)): ISO PMID:18837084
- Pon1 (paraoxonase 1): ISO PMID:17664137
- Ccl20 (C-C motif chemokine ligand 20): ISO from CTD PMID:16306769 | treatment, ISO PMID:21887805
- Nkx2-3 (NK2 homeobox 3): ISO from CTD PMID:18438405
- Masp2 (MBL associated serine protease 2): ISO from CTD PMID:12904520
- Casp3 (caspase 3): ISO from CTD PMID:24055189
- Irf4 (interferon regulatory factor 4): ISO from CTD PMID:38164749
- Fas (Fas cell surface death receptor): treatment, ISO PMID:30122878
- Il18rap (interleukin 18 receptor accessory protein): ISO from CTD PMID:20228799
- Card9 (caspase recruitment domain family, member 9): ISO from CTD PMID:20228799
- Cfb (complement factor B): ISO from CTD PMID:35999755
- Fcgr3 (Fc receptor, IgG, low affinity III): ISO PMID:19915573 | susceptibility, ISO PMID:20848524
- Gpx1 (glutathione peroxidase 1): ISO PMID:20186929
- Ythdc1 (YTH domain containing 1): ISO from CTD PMID:40772592
- Irgm1 (immunity-related GTPase family M member 1): ISO from CTD PMID:20228799
- Il12b (interleukin 12b): ISO from CTD PMID:18438406
- Trp53 (transformation related protein 53): ISO from GAD PMID:15118671
- Ccr3 (C-C motif chemokine receptor 3): ISO PMID:21077277
- Irf5 (interferon regulatory factor 5): ISO from CTD PMID:21297633
- Icosl (icos ligand): ISO from CTD PMID:20228799
- Kif21b (kinesin family member 21B): ISO from CTD PMID:20228799
- Dpep1 (dipeptidase 1): ISO from CTD PMID:35999755
- Apln (apelin): ISO PMID:17391779
- Bcl6 (B cell leukemia/lymphoma 6): ISO from CTD PMID:38164749
- Retnlg (resistin like gamma): EXP from CTD PMID:35999755
- Ccdc39 (coiled-coil domain containing 39): ISO from ClinVar PMID:21131972
- Brinp3 (bone morphogenetic protein/retinoic acid inducible neural specific 3): ISO PMID:25171508
- Ptgs1 (prostaglandin-endoperoxide synthase 1): ISO PMID:17429720
- Npsr1 (neuropeptide S receptor 1): susceptibility, ISO PMID:22216302
- Hnf1a (HNF1 homeobox A): ISO from ClinVar PMID:11272211
- Jak2 (Janus kinase 2): ISO from CTD PMID:20228799; ISO PMID:22269120
- Tnfaip3 (tumor necrosis factor, alpha-induced protein 3): severity, ISO PMID:28842689
- Mir31 (microRNA 31): ISO PMID:29438285
- Chrna7 (cholinergic receptor, nicotinic, alpha polypeptide 7): ISO PMID:27051591
- Ripk2 (receptor (TNFRSF)-interacting serine-threonine kinase 2): ISO from CTD PMID:20452301
- Alb (albumin): ISO from CTD PMID:35999755
- Herc2 (HECT and RLD domain containing E3 ubiquitin protein ligase 2): ISO from CTD PMID:18438405
- Dap (death-associated protein): ISO from CTD PMID:21297633
- Ptger4 (prostaglandin E receptor 4 (subtype EP4)): ISO PMID:21818367
- C3 (complement component 3): ISO from CTD PMID:35999755
- Ikzf1 (IKAROS family zinc finger 1): ISO from CTD PMID:20228799
- Ormdl3 (ORM1-like 3 (S. cerevisiae)): ISO from CTD PMID:20228799
- Ptpn2 (protein tyrosine phosphatase, non-receptor type 2): ISO from CTD PMID:18438405
- Ccr6 (C-C motif chemokine receptor 6): ISO from CTD PMID:16306769
- Dnah11 (dynein, axonemal, heavy chain 11): ISO from ClinVar PMID:28492532
- Ccl7 (C-C motif chemokine ligand 7): ISO PMID:10433925
- Aqp7 (aquaporin 7): severity, ISO PMID:15338270
- Esr2 (estrogen receptor 2 (beta)): ISO PMID:21252046
- Aicda (activation-induced cytidine deaminase): ISO from ClinVar PMID:28492532
- Tnf (tumor necrosis factor): ISO from CTD PMID:19617644; ISO PMID:24812904; ISO PMID:28120341 | treatment, IEP PMID:25204186
- Stat3 (signal transducer and activator of transcription 3): ISO from CTD PMID:18438405; ISO PMID:22269120
- Arpc2 (actin related protein 2/3 complex, subunit 2): ISO from CTD PMID:18836448
- Mtrr (5-methyltetrahydrofolate-homocysteine methyltransferase reductase): susceptibility, ISO PMID:21947961
- Alox12 (arachidonate 12-lipoxygenase): ISO PMID:7679252
- Mst1 (macrophage stimulating 1 (hepatocyte growth factor-like)): ISO from CTD PMID:18438406
- Cdh3 (cadherin 3): ISO from CTD PMID:19915572
- Htra1 (HtrA serine peptidase 1): ISO PMID:28586045
- Cdh1 (cadherin 1): ISO from CTD PMID:19915572
- Mmp9 (matrix metallopeptidase 9): ISO from CTD PMID:22119283
- Mir155 (microRNA 155): ISO PMID:29325325; ISO PMID:29438285; ISO PMID:29668922; 1 more
- Hnf4a (hepatic nuclear factor 4, alpha): ISO from CTD PMID:19915572
- Vegfa (vascular endothelial growth factor A): ISO PMID:19013462
- Gc (vitamin D binding protein): susceptibility, ISO PMID:21832969
- Col18a1 (collagen, type XVIII, alpha 1): ISO PMID:17011522
- Muc2 (mucin 2): ISO PMID:12870797
- Thbd (thrombomodulin): ISO PMID:17557119
- Il7r (interleukin 7 receptor): ISO from CTD PMID:21297633
- Fgf7 (fibroblast growth factor 7): ISO PMID:9358773
- Col1a1 (collagen, type I, alpha 1): ISO PMID:17939044
- Il1b (interleukin 1 beta): ISO from CTD PMID:12133438; ISO PMID:24812904
- Adrb2 (adrenergic receptor, beta 2): ISO PMID:22772914
- Hspa4 (heat shock protein family A (Hsp70) member 4): ISO PMID:22297444
- Lsp1 (lymphocyte specific 1): ISO from CTD PMID:21297633
- Selp (selectin, platelet): ISO PMID:21526498
- Slc26a3 (solute carrier family 26, member 3): ISO from CTD PMID:19915573
- Acsm3 (acyl-CoA synthetase medium-chain family member 3): ISO PMID:21987487
- Cxcr1 (C-X-C motif chemokine receptor 1): ISO from CTD PMID:21297633
- Il1r2 (interleukin 1 receptor, type II): ISO from CTD PMID:21297633
- Vip (vasoactive intestinal polypeptide): severity, ISO PMID:22143367
- Ltf (lactotransferrin): ISO from CTD PMID:16640825
- Slc11a1 (solute carrier family 11 (proton-coupled divalent metal ion transporters), member 1): ISO PMID:11929588; ISO from CTD PMID:16059695; ISO PMID:18340647
- Prdm1 (PR domain containing 1, with ZNF domain): ISO from CTD PMID:21297633
- Cpa1 (carboxypeptidase A1, pancreatic): ISO from ClinVar PMID:23955596

Genes annotated directly: ISO from ClinVar (5):
Arx, Cacna1d, Elovl5, Ep300, Sin3a

Disease: ulcerative colitis
A colitis that is predominantly confined to the mucosa located in colon and includes characteristic ulcers, or open sores.
Identifier: DOID:8577
Synonyms: colitis gravis; Idiopathic Proctocolitis; inflammatory bowel disease, ulcerative colitis type
Parent terms: is a autoimmune disease of gastrointestinal tract; is a colitis; is a primary immunodeficiency disease
